# GOBP_REGULATION_OF_SYNAPTIC_VESICLE_MEMBRANE_ORGANIZATION

Organism: Homo sapiens
Source: MSigDB 2026.2.Hs, GO biological process

regulation of synaptic vesicle membrane organization

Members (21):
CPLX1, CPLX2, CPLX3, CPLX4, DOC2A, DOC2B, PRRT2, RAB3A, RIMBP2, RPH3A, RPH3AL, STXBP1, SYT1, SYT11, SYT13, SYT2, SYT4, SYT5, SYT7, SYT8, SYT9

Exact source: GO:1901632
